L-methionine:glyoxylate transaminase activity
Mus musculus, Gene Ontology annotations

Catalysis of the reaction: glyoxylate + L-methionine = 4-methylsulfanyl-2-oxobutanoate + glycine.

Identifier: GO:0050094
Synonyms: methionine-glyoxylate transaminase activity
Parent terms: is a L-methionine:oxo-acid transaminase activity
Aspect: molecular function
Evidence codes: IEA electronic annotation; ISO sequence orthology; ISS sequence or structural similarity

Genes annotated directly (1):
- Aadat (aminoadipate aminotransferase): enables, IEA; ISS; ISO
